Organism: Mus musculus
Source: miEAA, miRWalk GO mature

microRNAs (17):
- mmu-miR-362-5p
- mmu-miR-23b-3p
- mmu-miR-24-3p
- mmu-miR-26a-5p
- mmu-miR-34a-5p
- mmu-miR-136-5p
- mmu-miR-758-3p
- mmu-miR-140-5p
- mmu-miR-324-3p
- mmu-miR-27b-3p
- mmu-miR-146a-5p
- mmu-miR-126a-3p
- mmu-miR-7b-5p
- mmu-miR-181a-5p
- mmu-miR-15a-5p
- mmu-miR-301b-3p
- mmu-miR-31-5p

microRNA set: GO0050678 regulation of epithelial cell proliferation
